Disease: pulmonary tuberculosis
Species: Caenorhabditis elegans
Database: Alliance of Genome Resources disease annotations
Description: A tuberculosis that is a contagious disease located in lungs. The infection has symptom fever, has symptom cough, has symptom difficulty in breathing, has symptom inflammatory infiltrations, has symptom formation of tubercles, has symptom caseation, has symptom pleural effusion, and has symptom fibrosis.
Identifier: DOID:2957
Synonyms: Pulmonary Consumption; pulmonary consumptions; Pulmonary Phthises; Pulmonary Phthisis; pulmonary tuberculoses
Parent terms: is a tuberculosis; is a lung disease; is a Respiratory Tract Infections
Evidence codes: IEA electronic annotation

Associated genes (42):
- adah-1 (adenosine deaminase): marker via orthology, IEA based on ADA (Hsa)
- akt-1 (Serine/threonine-protein kinase akt-1): implicated via orthology, IEA based on AKT1 (Hsa)
- akt-2 (Serine/threonine-protein kinase akt-2): implicated via orthology, IEA based on AKT1 (Hsa)
- C04F12.8 (Protein-tyrosine-phosphatase): implicated via orthology, IEA based on DUSP14 (Hsa)
- cht-1 (putative endochitinase): marker via orthology, IEA based on CHIT1 (Hsa)
- col-48 (Nematode cuticle collagen N-terminal domain-containing protein): implicated via orthology, IEA based on MARCO (Hsa)
- cyp-44A1 (putative cytochrome P450 CYP44): implicated via orthology, IEA based on CYP27B1 (Hsa)
- daf-12 (Nuclear hormone receptor HR3;Nuclear hormone receptor family member daf-12): implicated via orthology, IEA based on VDR (Hsa)
- dpy-10 (Cuticle collagen dpy-10): implicated via orthology, IEA based on MARCO (Hsa)
- F25D1.3 (Interleukin-17): implicated via orthology, IEA based on IL17F (Hsa)
- F26A3.4 (Protein-tyrosine-phosphatase): implicated via orthology, IEA based on DUSP14 (Hsa)
- gst-10 (Glutathione S-transferase P 10;glutathione transferase): implicated via orthology, IEA based on GSTM1 (Hsa)
- gst-23 (Glutathione S-transferase): implicated via orthology, IEA based on GSTM1 (Hsa)
- haf-7 (HAlF transporter (PGP related)): implicated via orthology, IEA based on TAP2 (Hsa); IEA based on TAP1 (Hsa)
- haf-8 (HAlF transporter (PGP related)): implicated via orthology, IEA based on TAP2 (Hsa); IEA based on TAP1 (Hsa)
- jun-1 (BZIP domain-containing protein;Transcription factor jun-1): implicated via orthology, IEA based on JUN (Hsa)
- let-23 (Receptor tyrosine-protein kinase let-23;receptor protein-tyrosine kinase): implicated via orthology, IEA based on EGFR (Hsa)
- mif-1 (L-dopachrome isomerase): implicated via orthology, IEA based on MIF (Hsa)
- nhr-48 (Nuclear hormone receptor family member nhr-48;Nuclear receptor domain-containing protein): implicated via orthology, IEA based on VDR (Hsa)
- pgp-1 (Multidrug resistance protein pgp-1): implicated via orthology, IEA based on ABCB1 (Hsa)
- pgp-12 (P-GlycoProtein related): implicated via orthology, IEA based on ABCB1 (Hsa)
- pgp-14 (P-glycoprotein 14): implicated via orthology, IEA based on ABCB1 (Hsa)
- pgp-2 (ABC-type xenobiotic transporter): implicated via orthology, IEA based on ABCB1 (Hsa)
- pgp-3 (Multidrug resistance protein pgp-3): implicated via orthology, IEA based on ABCB1 (Hsa)
- pgp-4 (P-GlycoProtein related): implicated via orthology, IEA based on ABCB1 (Hsa)
- pgp-5 (P-GlycoProtein related): implicated via orthology, IEA based on ABCB1 (Hsa)
- pgp-6 (P-GlycoProtein related): implicated via orthology, IEA based on ABCB1 (Hsa)
- pgp-7 (P-GlycoProtein related): implicated via orthology, IEA based on ABCB1 (Hsa)
- pgp-8 (P-GlycoProtein related): implicated via orthology, IEA based on ABCB1 (Hsa)
- pgp-9 (P-GlycoProtein related): implicated via orthology, IEA based on ABCB1 (Hsa)
- pik-1 (Pelle-like serine/threonine-protein kinase pik-1): implicated via orthology, IEA based on IRAK1 (Hsa)
- ptpn-22 (Protein-tyrosine-phosphatase): implicated via orthology, IEA based on PTPN22 (Hsa)
- scav-1 (SCAVenger receptor (CD36 family) related): implicated via orthology, IEA based on CD36 (Hsa)
- scav-2 (SCAVenger receptor (CD36 family) related): implicated via orthology, IEA based on CD36 (Hsa)
- scav-3 (Sensory neuron membrane protein 2): implicated via orthology, IEA based on CD36 (Hsa)
- scav-4 (SCAVenger receptor (CD36 family) related): implicated via orthology, IEA based on CD36 (Hsa)
- scav-5 (SCAVenger receptor (CD36 family) related): implicated via orthology, IEA based on CD36 (Hsa)
- scav-6 (SCAVenger receptor (CD36 family) related): implicated via orthology, IEA based on CD36 (Hsa)
- smf-1 (NRAMP-like transporter smf-1): implicated via orthology, IEA based on SLC11A1 (Hsa)
- smf-2 (NRAMP-like transporter smf-2): implicated via orthology, IEA based on SLC11A1 (Hsa)
- smf-3 (NRAMP-like transporter smf-3): implicated via orthology, IEA based on SLC11A1 (Hsa)
- T04A8.7 (1,4-alpha-glucan branching enzyme): implicated via orthology, IEA based on GBE1 (Hsa)
